DISEASES Experimental Gene-Disease Association Evidence Scores 2025
Organism: Homo sapiens
Source: Harmonizome
Disease gene evidence scores by integrating experimental data (GWAS)

SIM1, FSHR (Impotence)
ROR1, UBE2U (Meningitis; Meningitis is a nervous system infectious disease characterized as an inflammation of the pia-arachnoid meninges. It can be caused by growth of bacteria, fungi, or parasites within the subarachnoid space or by the growth of bacteria or viruses within the meningeal or ependymal cells. Meningitis is a diffuse infection caused by a variety of different agents. (Human Disease Ontology, DOID_9471))
BAHCC1, DMD, RXFP2, B3GLCT (Arthropathy; A bone inflammation disease that is located_in joint. (Human Disease Ontology, DOID_381))
HLA-DQA1, HLA-DRB1, HLA-DRB5 (Leishmaniasis; Leishmaniasis is a disease caused by protozoan parasites that belong to the genus Leishmania and is transmitted by the bite of certain species of sand fly (subfamily Phlebotominae). (Experimental Factor Ontology, EFO_0005044))
RELN, ORC5 (Otosclerosis; Formation of spongy bone in the labyrinth capsule which can progress toward the STAPES (stapedial fixation) or anteriorly toward the COCHLEA leading to conductive, sensorineural, or mixed HEARING LOSS. Several genes are associated with familial otosclerosis with varied clinical signs. (Experimental Factor Ontology, EFO_0004213))
RAB6B, TF, SRPRB (Hemochromatosis; A metal metabolism disorder characterized by the accumulation of iron in various organs of the body. (Human Disease Ontology, DOID_2352))
CREM, CCNY (Amebiasis; A parasitic protozoa infectious disease that involves infection caused by the amoeba Entamoeba histolytica. Amebic invasion of the intestinal lining causes dysentery, colitis or diarrhea. The infection can also spread through the blood to the liver and, rarely, to the lungs, brain or other organs. (Human Disease Ontology, DOID_9181))
MAGI1 (Ileocolitis)
